# positive regulation of natural killer cell differentiation

Organism: Macaca mulatta
Source: Gene Ontology annotations
Aspect: biological process
Evidence codes: IEA electronic annotation; ISS sequence or structural similarity

Any process that activates or increases the frequency, rate or extent of natural killer cell differentiation.

Genes annotated directly (4):
- GAS6 (growth arrest specific 6): involved in, IEA; ISS
- RASGRP1 (RAS guanyl releasing protein 1): involved in, IEA
- AXL (AXL receptor tyrosine kinase): involved in, IEA
- ZBTB1 (zinc finger and BTB domain containing 1): involved in, IEA

Identifier: GO:0032825
Synonyms: positive regulation of NK cell differentiation; up regulation of natural killer cell differentiation; up-regulation of natural killer cell differentiation; upregulation of natural killer cell differentiation
Parent terms: is a positive regulation of natural killer cell activation; is a regulation of natural killer cell differentiation; is a positive regulation of lymphocyte differentiation
Regulates: positively regulates natural killer cell differentiation
